Organism: Danio rerio
Source: ZFIN single-gene phenotypes, by affected structure or process
Aspect: biological process

Genes whose perturbation gives this phenotype (5):
- unm_t30230: (quality) unm_t30230<t30230> (TU) ZDB-PUB-060606-1
- unm_t30231: (quality) unm_t30231<t30231> (TU) ZDB-PUB-060606-1
- unm_t30233: (quality) unm_t30233<t30233> (TU) ZDB-PUB-060606-1
- unm_t30234: (quality) unm_t30234<t30234> (TU) ZDB-PUB-060606-1
- unm_t30235: (quality) unm_t30235<t30235> (TU) ZDB-PUB-060606-1

Phenotype: response to xenobiotic stimulus
Any process that results in a change in state or activity of a cell or an organism (in terms of movement, secretion, enzyme production, gene expression, etc.) as a result of a stimulus from a xenobiotic, a compound foreign to the organism exposed to it. It may be synthesized by another organism (like ampicilin) or it can be a synthetic chemical.
Identifier: GO:0009410
Parent terms: is a response to chemical
